LINC-RoR
Homo sapiens, miEAA, NPInter mature

microRNAs (4):
hsa-miR-129-5p, hsa-miR-145-3p, hsa-miR-15b-5p, hsa-miR-33a-3p
